Organism: Macaca mulatta
Source: Gene Ontology annotations
Aspect: cellular component
Evidence codes: IBA biological aspect of ancestor; IEA electronic annotation

Genes annotated directly (3):
- AUNIP (aurora kinase A and ninein interacting protein): is active in, IBA | located in, IEA
- TRAIP (TRAF interacting protein): is active in, IBA | located in, IEA
- OARD1 (O-acyl-ADP-ribose deacylase 1): is active in, IBA | located in, IEA

Genes annotated directly: located in, IEA (24):
A0A5F8AB41, ADPRS, AFF1, APLF, CBX1, CBX3, CBX5, CHD4, ERCC6, EXD2, H2AX, HPF1, HROB, KAT7, LOC695847, NKX3-1, PARP2, PARP9, REV1, RFWD3, UBQLN4, WDR76, XRCC5, ZMYND8

Genes annotated directly: is active in, IEA (17):
- SPINDOC (spindlin interactor and repressor of chromatin binding)
- ERCC8 (ERCC excision repair 8, CSA ubiquitin ligase complex subunit)
- XRCC1 (X-ray repair cross complementing 1)
- RBX1 (ring-box 1)
- MMS22L (MMS22 like, DNA repair protein)
- ATR (ATR serine/threonine kinase)
- PARP1 (poly(ADP-ribose) polymerase 1)
- FIRRM (FIGNL1 interacting regulator of recombination and mitosis)
- POLK (DNA polymerase kappa)
- POLQ (DNA polymerase theta)
- REV3L (REV3 like, DNA directed polymerase zeta catalytic subunit)
- HELQ (helicase, POLQ like)
- UVSSA (UV stimulated scaffold protein A)
- MACROH2A1 (macroH2A.1 histone)
- SIRT6 (sirtuin 6)
- MAD2L2 (mitotic arrest deficient 2 like 2)
- TOPBP1 (DNA topoisomerase II binding protein 1)

Further genes annotated to more specific terms (82):
- RAD51 (RAD51 recombinase)
- ESCO2 (establishment of sister chromatid cohesion N-acetyltransferase 2)
- SMC6 (structural maintenance of chromosomes 6)
- PNKP (polynucleotide kinase 3'-phosphatase)
- SMCHD1 (structural maintenance of chromosomes flexible hinge domain containing 1)
- SMARCAD1 (SWI/SNF-related, matrix-associated actin-dependent regulator of chromatin, subfamily a, containing DEAD/H box 1)
- WRAP53 (WD repeat containing antisense to TP53)
- RPA2 (replication protein A2)
- SIRT7 (sirtuin 7)
- MDC1
- POLL (DNA polymerase lambda)
- SPO11 (SPO11 initiator of meiotic double strand breaks)
- WAS (WASP actin nucleation promoting factor)
- RPA3 (replication protein A3)
- MBTD1 (mbt domain containing 1)
- SHLD2 (shieldin complex subunit 2)
- TP53 (tumor protein p53)
- ZGRF1 (zinc finger GRF-type containing 1)
- PARP3 (poly(ADP-ribose) polymerase family member 3)
- SMARCAL1 (SWI/SNF related, matrix associated, actin dependent regulator of chromatin, subfamily a like 1)
- CHD1L (chromodomain helicase DNA binding protein 1 like)
- MRE11 (MRE11 homolog, double strand break repair nuclease)
- RAD50 (RAD50 double strand break repair protein)
- ATF2 (activating transcription factor 2)
- TIMELESS (timeless circadian regulator)
- PHF1 (PHD finger protein 1)
- PELI1 (pellino E3 ubiquitin protein ligase 1)
- PAXX (PAXX non-homologous end joining factor)
- KDM4D (lysine demethylase 4D)
- CYREN (cell cycle regulator of NHEJ)
- RNF168 (ring finger protein 168)
- RBBP8 (RB binding protein 8, endonuclease)
- NBN (nibrin)
- DYNLL1 (dynein light chain LC8-type 1)
- HELB (DNA helicase B)
- TP53BP1 (tumor protein p53 binding protein 1)
- INTS3 (integrator complex subunit 3)
- HELLS (helicase, lymphoid specific)
- INIP (INTS3 and NABP interacting protein)
- F7DM39
- RAD54L (RAD54 like)
- NHEJ1 (non-homologous end joining factor 1)
- ZBTB7A (zinc finger and BTB domain containing 7A)
- ATM (ATM serine/threonine kinase)
- SAMHD1 (SAM and HD domain containing deoxynucleoside triphosphate triphosphohydrolase 1)
- WDR70 (WD repeat domain 70)
- SLF2 (SMC5-SMC6 complex localization factor 2)
- RAD52 (RAD52 homolog, DNA repair protein)
- ASF1A (anti-silencing function 1A histone chaperone)
- RAD54B (RAD54 homolog B)
- AIM2 (absent in melanoma 2)
- RNF169 (ring finger protein 169)
- RHNO1 (RAD9-HUS1-RAD1 interacting nuclear orphan 1)
- POLH (DNA polymerase eta)
- STK38 (serine/threonine kinase 38)
- PRPF19 (pre-mRNA processing factor 19)
- KAT5 (lysine acetyltransferase 5)
- BRCA2 (BRCA2 DNA repair associated)
- TONSL (tonsoku like, DNA repair protein)
- EPC1 (enhancer of polycomb homolog 1)
- RIF1 (replication timing regulatory factor 1)
- NABP2 (nucleic acid binding protein 2)
- ACTR2 (actin related protein 2)
- UFL1 (UFM1 specific ligase 1)
- BRD9 (bromodomain containing 9)
- VCP (valosin containing protein)
- LMNA (lamin A/C)
- CGAS (cyclic GMP-AMP synthase)
- XRCC4 (X-ray repair cross complementing 4)
- CDKL5 (cyclin dependent kinase like 5)
- SHLD1 (shieldin complex subunit 1)
- SETMAR (SET domain and mariner transposase fusion gene)
- RNF138 (ring finger protein 138)
- RAD17 (RAD17 checkpoint clamp loader component)
- SMARCA5 (SWI/SNF related, matrix associated, actin dependent regulator of chromatin, subfamily a, member 5)
- HTATSF1 (HIV-1 Tat specific factor 1)
- UIMC1 (ubiquitin interaction motif containing 1)
- RAD18 (RAD18 E3 ubiquitin protein ligase)
- CNTD1 (cyclin N-terminal domain containing 1)
- NABP1 (nucleic acid binding protein 1)
- LOC114678803
- SLF1 (SMC5-SMC6 complex localization factor 1)

GO term: site of DNA damage
A region of a chromosome at which DNA damage has occurred. DNA damage signaling and repair proteins accumulate at the lesion to respond to the damage and repair the DNA to form a continuous DNA helix.
Identifier: GO:0090734
Parent terms: is a cellular anatomical structure; part of chromosome
Child terms with annotated genes: site of double-strand break (91)
